Gene list: regulation of fatty acid oxidation
Species: Homo sapiens
Database: Harmonizome dataset GO Biological Process Annotations 2023
Description: Any process that modulates the frequency, rate or extent of fatty acid oxidation. (Gene Ontology, GO_0046320)
Link: http://amigo.geneontology.org/amigo/term/GO_0046320
Set type: biological process
Association: gene-biological process associations from curated gene annotations
Measurement: association by literature curation

Genes (17):
- ABCB11 (ATP binding cassette subfamily B member 11)
- ABCD1 (ATP binding cassette subfamily D member 1)
- ACADL (acyl-CoA dehydrogenase long chain)
- ACADVL (acyl-CoA dehydrogenase very long chain)
- APLP2 (amyloid beta precursor like protein 2)
- FABP3 (fatty acid binding protein 3)
- KLHL25 (kelch like family member 25)
- LONP2 (lon peptidase 2, peroxisomal)
- MLYCD (malonyl-CoA decarboxylase)
- NR4A3 (nuclear receptor subfamily 4 group A member 3)
- PDK4 (pyruvate dehydrogenase kinase 4)
- PPARA (peroxisome proliferator activated receptor alpha)
- PPARGC1A (PPARG coactivator 1 alpha)
- PRKAG2 (protein kinase AMP-activated non-catalytic subunit gamma 2)
- SIRT4 (sirtuin 4)
- SOX9 (SRY-box transcription factor 9)
- TYSND1 (trypsin like peroxisomal matrix peptidase 1)
